Organism: Nakaseomyces glabratus CBS 138
Source: Gene Ontology annotations
Aspect: biological process
Evidence codes: IEA electronic annotation

Genes annotated directly (1):
- CAGL0H07535g: acts upstream of or within, IEA

GO term: negative regulation of mitotic spindle elongation
Any process that stops, prevents or reduces the frequency, rate or extent of mitotic spindle elongation.
Identifier: GO:1902845
Synonyms: down regulation of mitotic spindle elongation; down regulation of spindle elongation during mitosis; down-regulation of mitotic spindle elongation; down-regulation of spindle elongation during mitosis; downregulation of mitotic spindle elongation; downregulation of spindle elongation during mitosis
Parent terms: is a negative regulation of cell cycle process; is a regulation of mitotic spindle elongation
Regulates: negatively regulates mitotic spindle elongation
